# Butyrate Metabolism

Organism: Mus musculus
Source: PathWhiz, Enrichment Map gene sets
Note: members projected from human orthologs

Genes (7):
Acads, Acat1, Acsm1, Echs1, Hadh, Hmgcl, Oxct1

Identifier: PW000014
